Organism: Homo sapiens
Source: Enrichr library Rummagene signatures
Set type: gene sets mined from supplementary tables of open-access papers
Resource: https://rummagene.com/

Labelled up (1390):
AADAC, ABCA12, ABCA4, ABCC3, ABCG2, ABHD4, ABLIM2, ABLIM3, ABTB3, ACAN, ACE, ACER1, ACP5, ACSL5, ACSL6, ACSS2, ACTA2, ACTBL2, ACTC1, ADAM12, ADAM33, ADAMTS14, ADAMTS15, ADAMTS16, ADAMTS6,
ADAMTS8, ADAMTSL1, ADCY10, ADCYAP1R1, ADGRE2, ADGRE5, ADGRF4, ADGRG1, ADGRG4, ADGRG5, ADORA1, ADPRH, ADRA1B, ADRA2B, ADRB2, ADTRP, AFAP1L2, AFF2, AGPS, AGT, AJAP1, AKAP3, AKR1B1, AKR1B10, AKR1B15,
AKR1C1, AKR1C2, AKR1C3, AKR1C4, ALDH2, ALOX12B, ALOX5, ALOX5AP, ALOXE3, ALPG, ALPI, ALPK2, ALPL, ALPP, AMHR2, AMOTL1, AMPD3, ANGPTL4, ANK1, ANKRD13A, ANKRD2, ANO1, ANO2, ANO4, ANO9,
ANPEP, ANTXR2, ANTXRL, ANXA10, ANXA3, ANXA8, ANXA8L1, AOX1, APLN, APOA1, APOC3, APOD, APOL1, APOL2, APOL3, APOL4, APOL6, AQP1, AQP11, AQP6, AQP7, AQP7B, AQP7P3, ARG2, ARHGAP18,
ARHGAP20, ARHGAP22, ARHGAP26, ARHGAP30, ARHGAP31, ARHGAP40, ARHGEF3, ARHGEF6, ARL14, ARL4D, ARL6IP5, ARSI, ARSJ, ASAP2, ASB2, ASB9, ASIC2, ASIP, ATG4A, ATG9B, ATOH8, ATP1A2, ATP1A4, ATP2B3, ATP2B4,
ATP6V0D2, ATP6V1C2, ATP8A1, ATP8B1, ATP8B4, AXL, B3GAT1, B3GNT5, BACE2, BATF2, BCAM, BCAR3, BCL11A, BCL6, BCO1, BDKRB1, BDKRB2, BEAN1, BEST3, BEX1, BEX2, BFSP1, BGLAP, BGN, BIN2,
BLNK, BMAL1, BMP1, BMP6, BMP7, BMPER, BPIFA2, BRINP1, BSPRY, BST2, C1QL2, C1QL3, C1QTNF1, C3, C3AR1, CA10, CA12, CA4, CA7, CABLES1, CACNA1C, CACNA1E, CACNA1G, CACNA1I, CALB2,
CALCA, CALHM1, CALHM2, CALHM3, CAMK1G, CAMK2A, CAMK2B, CAPG, CAPN11, CAPN2, CARD6, CASP1, CASP4, CASP5, CASP8, CASQ1, CATSPER1, CAV3, CAVIN2, CBLN1, CBR3, CCDC136, CCDC190, CCDC33, CCDC69,
CCDC9B, CCL2, CCL21, CCL22, CCL26, CCL27, CCL5, CCL7, CCN1, CCN2, CCND1, CCNJL, CD177, CD22, CD24, CD274, CD300LF, CD300LG, CD34, CD44, CD52, CD6, CD82, CDA, CDC42BPG,
CDC42EP1, CDC42EP5, CDCP1, CDH13, CDH16, CDH22, CDH4, CDH5, CDHR1, CDHR4, CDK14, CDK15, CDK18, CDK6, CDKN2A, CDKN2B, CDS1, CDSN, CDYL2, CEACAM1, CEACAM21, CEACAM3, CEACAM4, CEACAM5, CEACAM6,
CEACAM7, CEBPE, CEMIP, CEMIP2, CES3, CFAP45, CFAP58, CFB, CFI, CGNL1, CHAT, CHGA, CHI3L1, CHRNA9, CHST1, CHST15, CHST2, CHST4, CHST8, CILP, CITED1, CITED2, CITED4, CLCA2, CLCN1,
CLDN4, CLSTN2, CMKLR1, CMKLR2, CNGA3, CNIH3, COBL, COL13A1, COL16A1, COL18A1, COL22A1, COL27A1, COL4A5, COL4A6, COL5A1, COL9A2, CORO2B, CPA1, CPA2, CPA4, CPA5, CPE, CPPED1, CPXM1, CPZ,
CRB2, CREB3L1, CREB5, CREG2, CRTAC1, CRYAB, CRYBA1, CRYBB3, CRYBG2, CSDC2, CSF1R, CSF2, CSF2RB, CSMD2, CSPG4, CTSB, CTSE, CX3CL1, CXCL12, CXCL14, CXCR2, CXCR4, CYGB, CYP11A1, CYP17A1,
CYP26A1, CYP26B1, CYP3A43, CYP3A5, CYP4F3, CYRIA, CYSRT1, CYTH4, DAAM1, DACH2, DAPK2, DCBLD2, DCLK1, DDO, DDR2, DDX60, DENND2D, DEPP1, DES, DGAT2, DGKG, DGKI, DIO2, DIPK1A, DLK1,
DLX3, DMBT1, DMKN, DNAH11, DNAH3, DNAH9, DNAI2, DNASE1L3, DNER, DOCK2, DOCK5, DOK5, DPP4, DRAXIN, DRD2, DRP2, DTNA, DUOX1, DUOX2, DUOXA1, DUSP10, DUSP2, DUSP4, DUSP5, DYNLT3,
DYSF, ECE1, ECM1, ECSCR, EDA, EDIL3, EDN2, EGF, EGFLAM, EGR3, EHD1, EHD4, ELF3, ELFN2, ELL2, ELN, ENDOD1, ENG, ENPP2, EPAS1, EPGN, EPHB2, EPS8, ERI1, ESR1,
ETS2, EVA1A, EXOC3L2, EXTL1, F3, FA2H, FADS3, FAM107B, FAM110B, FAM131C, FAM13A, FAM151A, FAM174B, FAM178B, FAM180A, FAM20A, FAM241A, FAM25A, FAM25C, FAM25G, FAS, FASLG, FAT2, FAT3, FAXDC2,
FBLIM1, FBLN5, FBN1, FBXO32, FCRL6, FCRLA, FER1L6, FERMT1, FES, FETUB, FGD6, FGF1, FGL2, FHIP1A, FHL1, FHL2, FHOD3, FILIP1L, FLNA, FLNC, FLT1, FLT3LG, FNDC1, FOLR1, FOLR2,
FOLR3, FOXC1, FOXO1, FOXO6, FOXS1, FRMD4A, FRMD5, FRMPD2, FRMPD2B, FRMPD3, FSTL4, FUCA2, FXYD3, FYN, G0S2, GABRA2, GABRE, GABRQ, GAD1, GAD2, GAL, GALNT18, GALNT6, GALNT9, GARIN1B,
GAS2L2, GAS7, GBP1, GBP2, GBP3, GCKR, GCNT2, GCNT3, GDA, GDNF, GDPD3, GEM, GFRA2, GIPC2, GIPC3, GJB2, GJB3, GJB4, GJB5, GLCE, GLI2, GLI3, GLIPR1, GLRX, GMPR,
GNA15, GP1BA, GPC1, GPNMB, GPR143, GPR17, GPR39, GPR55, GPR68, GPR87, GPRC5A, GRAMD1B, GRAP2, GRB10, GREB1, GRHL3, GRID1, GRIK4, GRIN2A, GSDMA, HBEGF, HCAR2, HCAR3, HCRTR1, HDAC9,
HECTD2, HECW2, HEG1, HEPACAM, HEPHL1, HERC6, HHATL, HHIPL1, HHIPL2, HIPK2, HKDC1, HMCN1, HMCN2, HNF4A, HNMT, HOGA1, HPCAL1, HPD, HPSE, HR, HRCT1, HRH1, HS3ST3A1, HS3ST3B1, HSD11B1,
HSD3B1, HSD3B2, HSPA12A, HSPB8, HSPG2, HTR1D, HTR4, HTR6, HTR7, HTRA1, HUS1B, ICAM2, IFFO1, IFI27, IFI27L1, IFI27L2, IFIT3, IFT46, IGFBP3, IGFBP4, IGFL2, IGFL3, IGFL4, IGFN1, IL12A,
IL15RA, IL17RE, IL18, IL1A, IL1B, IL1R1, IL1RN, IL21R, IL2RG, IL31RA, IL33, IL33R, IL34, IL6R, IL7R, INHBB, INPP5D, INSC, IP6K3, IRAG1, IRAK2, IRF6, IRS1, IRX3, ISLR,
ISLR2, ITGA11, ITGA2, ITGA3, ITGA6, ITGAM, ITGAX, ITGB3, ITGB6, ITGB8, ITIH3, ITPR2, IVL, IZUMO1R, JAG1, JCAD, KANK4, KCNC4, KCND3, KCNE5, KCNF1, KCNH1, KCNH4, KCNIP2, KCNK1,
KCNK12, KCNK13, KCNK3, KCNK9, KCNMA1, KCNQ3, KCP, KIAA1217, KIAA1549L, KIAA1755, KIAA2012, KIF26B, KIRREL1, KLF12, KLF17, KLF4, KLHDC7A, KLHDC7B, KLHL38, KLK5, KLK6, KPNA7, KRT1, KRT13, KRT14,
KRT15, KRT16, KRT17, KRT19, KRT27, KRT32, KRT33A, KRT35, KRT36, KRT5, KRT7, KRT71, KRT75, KRT79, KRT80, KRT81, KRT86, KRT9, KSR1, KSR2, L3MBTL3, LAD1, LAMA4, LAMB1, LAMB3,
LAMC2, LAPTM5, LAYN, LCE1B, LCE1C, LCE1E, LCE3A, LCE3B, LCE3C, LCE3D, LCE3E, LCN2, LCTL, LDLRAD1, LDLRAD4, LFNG, LGALS3BP, LGALS7, LGALS7B, LGALS9, LGALS9B, LGALS9C, LGI2, LGR5, LGR6,
LIFR, LIMA1, LIMCH1, LIPG, LIPH, LMCD1, LMNTD1, LMO2, LMOD3, LONRF2, LONRF3, LOX, LOXL1, LOXL2, LOXL4, LRATD1, LRG1, LRIG1, LRRC15, LRRC32, LRRC36, LRRC38, LRRC61, LRRC8C, LRRC8E,
LRRN1, LRRN2, LTBP1, LTBP2, LTBP3, LY6D, LY6G6C, LY6K, LY96, LYVE1, LZTS1, MAF, MAFB, MAMLD1, MAN1C1, MAOB, MAP3K5, MAPK13, MAPKAPK3, MARCO, MAST4, MATN2, MB, MBNL2, MCC,
MCHR1, MCTP1, ME3, MEDAG, MEGF6, MEI1, MEOX1, MEST, MFAP4, MFAP5, MGAM, MGLL, MGP, MGST1, MICAL2, MILR1, MLKL, MLPH, MMD2, MMP1, MMP16, MMP19, MMP2, MMP28, MMP3,
MMP9, MMRN2, MN1, MNDA, MOB3B, MOGAT2, MORC4, MORN5, MOV10L1, MPP4, MPP7, MPPED1, MPZ, MRGPRX2, MRGPRX3, MRGPRX4, MSX1, MT1X, MT2A, MTSS1, MUC16, MUC17, MUC3A, MUC3B, MXRA8,
MYBPH, MYL10, MYL2, MYL4, MYL7, MYLK2, MYO18B, MYO1D, MYO1E, MYO3B, MYO5B, MYO7A, MYO7B, MYOD1, MYOF, MYOG, MYOZ1, MYPN, MYRF, MYRFL, NABP1, NANOS1, NAV2, NAV3, NCF2,
NCF4, NDRG1, NDRG4, NECAB1, NECTIN4, NEURL1, NEURL3, NFAM1, NFASC, NFE2, NFIL3, NHS, NIBAN2, NIPAL1, NIPAL4, NLRC5, NLRP1, NLRP10, NLRP3, NLRX1, NMI, NOG, NOS1AP, NOTCH4, NPAS2,
NPC1L1, NPPB, NPPC, NPR1, NPY4R, NPY4R2, NR1I3, NR3C1, NRCAM, NRIP1, NT5E, NTNG1, NTRK3, NTSR1, NUPR1, NXF3, NYNRIN, OAF, OAS1, OCIAD2, OIT3, OLFML2A, OLFML2B, OPN4, OSBPL3,
OSBPL6, OSMR, OTOG, OTOS, OTUD3, OXTR, P2RX6, P2RY6, P4HA2, P4HA3, PADI3, PADI4, PALM2AKAP2, PAMR1, PAPPA, PAPPA2, PAPSS2, PAQR5, PAQR9, PARM1, PARP3, PAX5, PAX8, PCARE, PCDH12,
PCDHGC5, PCGF5, PCSK6, PDCD1LG2, PDE2A, PDE5A, PDE6B, PDE6G, PDE8B, PDLIM4, PDP1, PDZK1, PDZK1IP1, PDZK1P1, PEAR1, PECAM1, PGBD5, PGC, PGM2L1, PHF24, PHLDB2, PHYHIP, PI16, PIK3IP1, PINLYP,
PITPNM3, PIWIL2, PKP1, PKP2, PLA1A, PLA2G4C, PLA2G4E, PLA2G5, PLAG1, PLAGL1, PLAT, PLAU, PLCB4, PLCD3, PLCL1, PLEK2, PLEKHA6, PLEKHG3, PLEKHG4, PLEKHG6, PLEKHH2, PLPP3, PLPP4, PLXNA2, PLXNA4,
PMEPA1, PNPLA1, PODXL, POPDC2, POPDC3, POU2F3, POU3F1, POU5F1, POU5F1B, PPL, PPP1R12B, PPP1R14C, PPP1R3B, PPP2R2B, PRAG1, PRAP1, PREX1, PRG2, PRICKLE1, PRICKLE2, PRKAG3, PRLR, PRNP, PRR5L, PRR9,
PRRG4, PRSS1, PRSS2, PRSS22, PRSS23, PRSS3, PRSS3P2, PRSS56, PRSS8, PSAPL1, PSD3, PSD4, PSG1, PSG3, PSG4, PSG6, PSG7, PSG8, PSG9, PTGDS, PTGES, PTGIR, PTGS1, PTPRB, PTPRE,
PTPRK, PTPRR, PTPRU, PXYLP1, PYHIN1, RAB3B, RAB44, RAC2, RAET1E, RAET1G, RAET1L, RAI14, RALGPS2, RAMP1, RAPSN, RASD2, RASGEF1B, RASGRF1, RASGRF2, RASGRP1, RASSF5, RASSF8, RBKS, RBM43, RBPMS,
RCAN2, RCSD1, RDH10, RELN, REN, RENBP, RET, RGL1, RGS5, RGS9, RHBDL2, RHCE, RHD, RHOBTB3, RHOU, RNASEL, RND3, RNF112, RNF152, RNF212B, RNF224, ROBO4, ROR1, RORB, RPS6KA6,
RPTN, RTL8A, RTL8B, RTL8C, RTL9, RUNX1, RYR3, S100A1, S100A13, S100A14, S100A16, S100A2, S100A3, S100A4, S100A5, S100A6, S100A9, S1PR3, S1PR4, SACK1C, SAMD9L, SAT1, SATB2, SBK2, SBSN,
SCEL, SCN2A, SCN5A, SCNN1A, SCNN1B, SCUBE3, SDC4, SDCBP2, SDK1, SEC14L2, SEC14L3, SEL1L3, SELENBP1, SELPLG, SEMA3B, SEMA3E, SEMA5B, SEMA7A, SERINC2, SERPINA1, SERPINA3, SERPINB5, SERPINB7, SERPINB8, SERPIND1,
SERPINE1, SESN3, SETBP1, SFMBT2, SFN, SFTPB, SGK2, SH2D1B, SH2D2A, SH3BP5, SH3D19, SH3KBP1, SH3PXD2A, SH3RF1, SH3RF3, SH3TC1, SH3TC2, SHISAL1, SHROOM2, SHROOM4, SHTN1, SIGLEC15, SIPA1L2, SIRPB1, SIRPG,
SLAMF8, SLC11A1, SLC12A8, SLC13A2, SLC14A1, SLC16A5, SLC18A3, SLC1A7, SLC20A1, SLC22A23, SLC22A4, SLC24A4, SLC26A8, SLC26A9, SLC27A2, SLC2A12, SLC2A9, SLC35F3, SLC37A2, SLC38A3, SLC3A1, SLC43A3, SLC44A1, SLC4A1, SLC51B,
SLC5A3, SLC6A15, SLC7A4, SLC7A8, SLC9A1, SLC9A9, SLCO2A1, SLCO2B1, SLFN5, SLPI, SMAD3, SMAD7, SMARCA4, SMIM3, SMOC1, SMOX, SNAI2, SNCG, SNTB1, SOAT2, SOCS1, SOCS6, SOHLH1, SORCS2, SOX9,
SP100, SP140, SP140L, SPARC, SPATA13, SPATS2L, SPEG, SPINK13, SPINT1, SPNS3, SPOCD1, SPOCK1, SPRR3, SPRY2, SPTB, SPTBN5, SRPX2, SSC5D, SSTR2, SSTR3, SSUH2, ST3GAL1, ST3GAL5, STAR, STARD13,
STARD5, STAT4, STC1, STEAP3, STING1, STON2, STRA6, STRIP2, STX1B, SUSD4, SVEP1, SYDE2, SYN2, SYNE3, SYNJ2, SYNM, SYNPO, SYNPO2L, SYT12, SYT2, SYT7, SYTL1, SYTL2, SYTL5, TACR1,
TACSTD2, TAFA3, TAFA5, TAGLN, TBC1D2, TBX3, TC2N, TCAF2, TCAF2C, TCERG1L, TDO2, TENT5A, TENT5C, TFPI2, TGFA, TGFB1, TGFBI, TGM2, TGM3, TGM4, TGM5, THBD, THBS1, THBS2, THEM5,
THRB, THSD1, TIAM2, TIE1, TIMP2, TIMP3, TINAGL1, TIPARP, TIPE3, TLDC2, TLN2, TLR2, TLR4, TLR6, TM4SF1, TMC6, TMCC3, TMCO4, TMEM132E, TMEM140, TMEM154, TMEM156, TMEM158, TMEM163, TMEM171,
TMEM200A, TMEM217, TMEM217B, TMEM229B, TMEM233, TMEM239, TMEM37, TMEM40, TMEM92, TMOD1, TMTC1, TNC, TNFRSF11A, TNFRSF9, TNFSF10, TNFSF14, TNFSF15, TNFSF18, TNFSF4, TNN, TNNT2, TNS1, TNS4, TOGARAM2, TOX2,
TPBGL, TPM1, TPSAB1, TPSB2, TRABD2B, TRAF1, TRAF3IP2, TRANK1, TREM1, TREM2, TRIB2, TRIM29, TRIM38, TRIM43, TRIM43B, TRIM49, TRIM49B, TRIM49C, TRIM49D1, TRIM49D2, TRIM51, TRIM51G, TRIM54, TRIM55, TRIM63,
TRIM64, TRIM64B, TRIM64C, TRIM77, TRIM9, TRIML2, TRNP1, TRPS1, TRPV3, TSGA10IP, TSHZ2, TSLP, TSPAN1, TSPAN10, TSPAN11, TSPAN15, TSPAN18, TSPAN5, TSPAN8, TSPEAR, TTYH2, TXK, UBA7, UBE2QL1, ULBP1,
ULBP2, ULBP3, UNC45B, UNC5B, UPB1, UPP1, USP53, UTS2B, VCAN, VDR, VEGFC, VEPH1, VSIG1, VSIG8, VTN, VWF, WDFY4, WFDC3, WLS, WNK4, WNT11, WNT4, WNT5B, WNT6, WNT7B,
WNT9B, WSCD1, XIRP1, XPNPEP2, XYLT1, ZC3H12C, ZDHHC14, ZFP36L1, ZG16B, ZHX2, ZNF469, ZNF541, ZNF703, ZP1, ZSCAN4

Set: PMC6361890-41467 2018 6958 MOESM5 ESM.xlsx-Genes Up-Regulated In SCCOHT1-Gene ID
Study: PMC6361890
